Gene set: kcnc2
Species: Homo sapiens
Database: Harmonizome dataset GeneRIF Biological Term Annotations
Description: potassium channel, voltage gated Shaw related subfamily C, member 2. The Shaker gene family of Drosophila encodes components of voltage-gated potassium channels and is comprised of four subfamilies. Based on sequence similarity, this gene is similar to one of these subfamilies, namely the Shaw subfamily. The protein encoded by this gene belongs to the delayed rectifier class of channel proteins and is an integral membrane protein that mediates the voltage-dependent potassium ion permeability of excitable membranes. Several transcript variants encoding different isoforms have been found for this gene. [provided by RefSeq, May 2012] (NCBI Entrez Gene Database, 3747)
Set type: biological term
Association: gene-biological term associations from literature-supported statements describing functions of genes
Measurement: association by literature curation

Genes (2):
- ATXN7L3B (ataxin 7 like 3B)
- KCNC2 (potassium voltage-gated channel subfamily C member 2)
